Organism: Macaca mulatta
Source: Gene Ontology annotations
Aspect: molecular function
Evidence codes: IBA biological aspect of ancestor; IEA electronic annotation; ISS sequence or structural similarity

Genes annotated directly (5):
- STIP1 (stress induced phosphoprotein 1): enables, IEA; IBA
- UNC45B (unc-45 myosin chaperone B): enables, IBA
- PTGES3 (prostaglandin E synthase 3): enables, IEA; IBA
- LOC678688 (cytochrome P450 family 2 subfamily E member 1): enables, ISS
- CYP1A1 (cytochrome P450 family 1 subfamily A member 1): enables, ISS

Genes annotated directly: enables, IEA (23):
- CITED1 (Cbp/p300 interacting transactivator with Glu/Asp rich carboxy-terminal domain 1)
- NUP62 (nucleoporin 62)
- NOD2 (nucleotide binding oligomerization domain containing 2)
- ERN1 (endoplasmic reticulum to nucleus signaling 1)
- HIF1A (hypoxia inducible factor 1 subunit alpha)
- RPS3 (ribosomal protein S3)
- CHORDC1 (cysteine and histidine rich domain containing 1)
- KPNB1 (karyopherin subunit beta 1)
- CYP2E1 (cytochrome P450 family 2 subfamily E member 1)
- TSC1 (TSC complex subunit 1)
- AHR (aryl hydrocarbon receptor)
- SLC12A2 (solute carrier family 12 member 2)
- TSC2 (TSC complex subunit 2)
- CDK5 (cyclin dependent kinase 5)
- PPP5C (protein phosphatase 5 catalytic subunit)
- A0A5F7ZNA4
- HDAC6 (histone deacetylase 6)
- HSF1 (heat shock transcription factor 1)
- NPAS2 (neuronal PAS domain protein 2)
- BMAL1 (basic helix-loop-helix ARNT like 1)
- NR3C1 (nuclear receptor subfamily 3 group C member 1)
- AHSA1
- USP19 (ubiquitin specific peptidase 19)

Genes annotated directly: enables, IBA; IEA (7):
A0A1D5QRA2, FKBP6, PACRG, PPEF2, TELO2, TTC4, UNC45A

GO term: Hsp90 protein binding
Binding to Hsp90 proteins, any of a group of heat shock proteins around 90kDa in size.
Identifier: GO:0051879
Synonyms: Hsp90 binding; Hsp90 class protein binding
Parent terms: is a heat shock protein binding
